Organism: Homo sapiens
Source: Enrichr library PFOCR Pathways 2023
Set type: genes read from a pathway figure of a published paper
Resource: https://pfocr.wikipathways.org/

Genes (10):
- TAFAZZIN (tafazzin, phospholipid-lysophospholipid transacylase)
- NOTCH2 (notch receptor 2)
- FGF9 (fibroblast growth factor 9)
- TBX3 (T-box transcription factor 3)
- GATA3 (GATA binding protein 3)
- AR (androgen receptor)
- EGFR (epidermal growth factor receptor)
- JAG1 (jagged canonical Notch ligand 1)
- BCL6 (BCL6 transcription repressor)
- KLF4 (KLF transcription factor 4)

Gene set: PMC4666507 F1
Study: PMC4666507
